Organism: Homo sapiens
Source: miEAA, miRWalk GO mature

microRNAs (41):
- hsa-let-7b-5p
- hsa-let-7i
- hsa-let-7i-5p
- hsa-miR-1-3p
- hsa-miR-106b-5p
- hsa-miR-124-3p
- hsa-miR-130b-5p
- hsa-miR-140-5p
- hsa-miR-142-3p
- hsa-miR-145-5p
- hsa-miR-146a-5p
- hsa-miR-149-5p
- hsa-miR-150-5p
- hsa-miR-181b-5p
- hsa-miR-181d-5p
- hsa-miR-182-5p
- hsa-miR-18a-5p
- hsa-miR-193b-3p
- hsa-miR-194-5p
- hsa-miR-19a-3p
- hsa-miR-19b-3p
- hsa-miR-200b-3p
- hsa-miR-200c-3p
- hsa-miR-205-5p
- hsa-miR-21-5p
- hsa-miR-23b-3p
- hsa-miR-24-3p
- hsa-miR-25-3p
- hsa-miR-26a-5p
- hsa-miR-26b-5p
- hsa-miR-30a-3p
- hsa-miR-30c-5p
- hsa-miR-331-3p
- hsa-miR-335-5p
- hsa-miR-373-3p
- hsa-miR-374a-5p
- hsa-miR-375-3p
- hsa-miR-429
- hsa-miR-615-3p
- hsa-miR-9-5p
- hsa-miR-92a-3p

microRNA set: GO0070542 response to fatty acid
